Organism: Homo sapiens
Source: HGNC gene groups

Members (7):
OR3A1, OR3A2, OR3A3, OR3A4P, OR3A5P, OR3B1P, OR3D1P

Gene group: Olfactory receptors, family 3 (OR3)
Identifier: HGNC group 150
Parent terms: subgroup of Olfactory receptors (OR)
